DNA helicase activity
Candida tropicalis MYA-3404, Gene Ontology annotations

Unwinding of a DNA helix, driven by ATP hydrolysis.

Identifier: GO:0003678
Synonyms: ATP-dependent DNA helicase activity
Parent terms: is a helicase activity; is a ATP-dependent activity, acting on DNA
Child terms with annotated genes: four-way junction helicase activity (2); 3'-5' DNA helicase activity (1); 5'-3' DNA helicase activity (1)
Aspect: molecular function
Evidence codes: IEA electronic annotation

Genes annotated directly: enables, IEA (4):
- CTRG_03773 (RuvB family ATP-dependent DNA helicase pontin)
- PIF1 (DNA helicase)
- RAD3 (TFIIH/NER complex ATP-dependent 5'-3' DNA helicase subunit)
- RVB2 (RuvB family ATP-dependent DNA helicase reptin)

Further genes annotated to more specific terms (3):
- CTRG_04789 (ssDNA-dependent ATPase)
- CTRG_01943 (uncharacterized protein)
- HMI1 (ATP-dependent 3'-5' DNA helicase)
